Organism: Mus musculus
Source: RegNetwork

Targets (1):
- Nkx2-1 (NK2 homeobox 1)

Regulator: Vsx1 (visual system homeobox 1)
